Term: ICD10:C84
Species: Homo sapiens
Database: DISEASES (Jensen lab), knowledge channel; confidence from 1 to 5

Genes annotated directly (5):
- KRT14 (keratin 14): confidence 3, AmyCo
- KRT1 (keratin 1): confidence 3, AmyCo
- ACTG1 (actin gamma 1): confidence 2, AmyCo
- KRT5 (keratin 5): confidence 3, AmyCo
- ACTB (actin beta): confidence 2, AmyCo
